GO term: positive regulation of epithelial cell proliferation
Species: Rattus norvegicus
Database: Gene Ontology annotations
Description: Any process that activates or increases the rate or extent of epithelial cell proliferation.
Identifier: GO:0050679
Synonyms: up regulation of epithelial cell proliferation; up-regulation of epithelial cell proliferation; upregulation of epithelial cell proliferation
Parent terms: is a positive regulation of cell population proliferation; is a regulation of epithelial cell proliferation
Regulates: positively regulates epithelial cell proliferation
Child terms with annotated genes: positive regulation of endothelial cell proliferation (121); positive regulation of keratinocyte proliferation (17); positive regulation of mammary gland epithelial cell proliferation (8); positive regulation of urothelial cell proliferation (1); positive regulation of epithelial cell proliferation involved in wound healing (9); positive regulation of epithelial cell proliferation involved in lung morphogenesis (8); positive regulation of epithelial cell proliferation involved in prostate gland development (3); positive regulation of synoviocyte proliferation (3); positive regulation of cholangiocyte proliferation (4); positive regulation of granulosa cell proliferation (1); positive regulation of type B pancreatic cell proliferation (3); positive regulation of acinar cell proliferation (1); positive regulation of hepatocyte proliferation (14); positive regulation of lens epithelial cell proliferation (2)
Aspect: biological process
Evidence codes: IBA biological aspect of ancestor; IDA direct assay; IEA electronic annotation; IEP expression pattern; IMP mutant phenotype; ISO sequence orthology; ISS sequence or structural similarity

Genes annotated directly (38):
- Glul (glutamate-ammonia ligase): involved in, IMP PMID:9915876
- Spink1 (serine peptidase inhibitor, Kazal type 1): involved in, IDA PMID:9693203
- Htra1 (HtrA serine peptidase 1): involved in, IMP PMID:15333144
- Esrp2 (epithelial splicing regulatory protein 2): acts upstream of or within, ISO | involved in, IEA
- Mir31 (microRNA 31): involved in, IMP (occurs in epicardium) PMID:23270756
- Kdr (kinase insert domain receptor): acts upstream of or within, ISO | involved in, IEA
- Yap1 (Yes1 associated transcriptional regulator): involved in, IBA; IEA; ISO
- Cdk4 (cyclin-dependent kinase 4): involved in, IMP PMID:21737690
- Scn5a (sodium voltage-gated channel alpha subunit 5): involved in, IMP PMID:16331678
- Bmp6 (bone morphogenetic protein 6): involved in, IEA; ISO
- Prl (prolactin): involved in, IDA PMID:11751614
- Nodal (nodal growth differentiation factor): involved in, IEA; ISO
- Twist1 (twist family bHLH transcription factor 1): involved in, IMP PMID:19276370
- Sox9 (SRY-box transcription factor 9): acts upstream of or within, ISO | involved in, ISS; IEA; ISO
- Map2k5 (mitogen activated protein kinase kinase 5): involved in, IDA PMID:15631999
- Dab2ip (DAB2 interacting protein): involved in, ISS
- Erbb4 (erb-b2 receptor tyrosine kinase 4): involved in, IMP PMID:17545485; IBA
- Tgfb1 (transforming growth factor, beta 1): involved in, IDA PMID:15192047
- Hrh3 (histamine receptor H3): involved in, IMP PMID:16682020
- Mmp12 (matrix metallopeptidase 12): involved in, IEP PMID:15802269
- Pkhd1 (PKHD1 ciliary IPT domain containing fibrocystin/polyductin): involved in, IEA; ISO
- Esrp1 (epithelial splicing regulatory protein 1): acts upstream of or within, ISO | involved in, IEA
- Id1 (inhibitor of DNA binding 1): involved in, IMP PMID:23335245
- Egfr (epidermal growth factor receptor): acts upstream of or within, ISO | involved in, IEA; ISO
- Erbb3 (erb-b2 receptor tyrosine kinase 3): involved in, IBA
- Ccnd2 (cyclin D2): involved in, IMP PMID:7811475
- Tbx1 (T-box transcription factor 1): acts upstream of or within, ISO | involved in, ISO
- Esr1 (estrogen receptor 1): involved in, IMP PMID:25004094
- Ihh (Indian hedgehog signaling molecule): involved in, IMP PMID:16488438
- Grn (granulin precursor): acts upstream of or within, ISO | involved in, ISS; ISO
- Azin1 (antizyme inhibitor 1): involved in, IDA PMID:16735445
- Atp7a (ATPase copper transporting alpha): involved in, IMP PMID:25156967
- Fgf10 (fibroblast growth factor 10): acts upstream of or within, ISO | involved in, IEA; ISO
- Tcf7l2 (transcription factor 7 like 2): acts upstream of or within, ISO | involved in, IEA; ISO
- Fgf7 (fibroblast growth factor 7): acts upstream of or within, ISO | involved in, IMP PMID:11597120; IDA PMID:1491693; IBA; ISO
- Tacr1 (tachykinin receptor 1): involved in, IMP PMID:18390473
- Vegfc (vascular endothelial growth factor C): involved in, IMP PMID:16618418
- Erbb2 (erb-b2 receptor tyrosine kinase 2): involved in, IBA; ISO

Genes annotated directly: involved in, ISO (6):
Bmp5 Igf1 Pax2 Hras Nod2 Nme1

Genes annotated directly: involved in, ISS; ISO (10):
- Myc (MYC proto-oncogene, bHLH transcription factor)
- Osr2 (odd-skipped related transcription factor 2)
- Nr4a3 (nuclear receptor subfamily 4, group A, member 3)
- Tgfa (transforming growth factor alpha)
- Osr1 (odd-skipped related transcription factor 1)
- C5ar1 (complement C5a receptor 1)
- Epgn (epithelial mitogen)
- Nme2 (NME/NM23 nucleoside diphosphate kinase 2)
- Bmp4 (bone morphogenetic protein 4)
- Bad (BCL2-associated agonist of cell death)

Genes annotated directly: acts upstream of or within, ISO (27):
Bmpr1a, Bnc1, Ccl5, Cyp7b1, Dlx5, Dlx6, Eya1, Fgf1, Fgf2, Fgf9, Fgfr2, Foxe3, Foxp1, Foxp2, Gas1, Il6, Itgb3bp, Kif3a, Mir205, Nog, Notch1, Smo, Tbx18, Vegfa, Vhl,
Wdr48, Wnt5a

Further genes annotated to more specific terms (165):
Acvrl1, Adam17, Adora2b, Agap2, Aggf1, Agtr1a, Akt1, Akt3, Ang, Apela, Apln, Aplnr, Ar, Arg1, Asz1, B4galt1, Btk, Cartpt, Cav1, Cav2, Ccl11, Ccl2, Ccl24, Ccnd1, Ccr3,
Cdc25a, Cdc42, Cdh13, Cdh3, Cflar, Cldn1, Ctnnb1, Cxcl12, Cyba, Dicer1, Dysf, Ecm1, Egf, Egfl7, Egr3, Emc10, Eppk1, Extl3, F3, Fgf18, Fgfbp1, Fgfr1, Fgfr3, Flt4, Fzd7,
Gata2, Gdf2, Ghrl, Ghsr, Gpbar1, Has2, Hdac6, Hmga2, Hmgb1, Hmgb2, Hmgb2l1, Hmgb2l2, Hmox1, Hpn, Hspg2, Htr2b, Igf2, Il10, Il18, Iqgap3, Itga4, Itgb3, Itpr1, Jaml, Jcad,
Jun, Kdm5b, Kng2, Lrg1, Mdk, Med1, Mir101-2, Mir101a, Mir106a, Mir10a, Mir10b, Mir126a, Mir126b, Mir130a, Mir132, Mir135b, Mir146a, Mir17, Mir21, Mir23a, Mir27a, Mir27b, Mir29a, Mir487b, Mir499a,
Mir503, Mir503-2, Mirlet7b, Mst1, Mtor, Mydgf, Nf1, Notch2, Nr4a1, Nrarp, Nras, Nus1, Odam, Pdcd6, Pdcl3, Pdgfb, Pdpk1, Pgf, Pik3cd, Plcg1, Plxnb3, Pold4, Ppp1r16b, Prkca, Prkd1,
Prkd2, Prox1, Ptn, Ptprn, Reg1a, Reg3a, Reg3b, Reg3g, Rictor, Rptor, Rreb1, Rtn4, Saal1, Scg2, Sema5a, Shh, Sirt1, Sirt6, Sox11, Sp1, Srsf6, Stat3, Stat5a, Stxbp4, Tgfbr1,
Tgm1, Thbs4, Tnf, Tnfaip3, Tp63, Twist2, Vash2, Vegfb, Vip, Wnt2, Wnt3a, Wnt7a, Xbp1, Zfp580, Zfp703
